CTD-2012K14.3
Homo sapiens, miEAA, NPInter precursor

microRNAs (2):
- hsa-mir-29c
- hsa-mir-216b
